Organism: Homo sapiens
Source: Harmonizome dataset GO Biological Process Annotations 2025
Set type: biological process
Association: gene-biological process associations from curated gene annotations
Measurement: association by literature curation

Genes (222):
H2BC11, RPS19, IL33, RPL30, AZU1, NLRP1, MYD88, IFNE, WFDC10B, DEFB128, APP, LACRT, KRT6A, IL23R, CASP4, MBL2, GSDMB, DEFB107A, S100A12, DEFB126, RNASE6, COLEC12, EPPIN, DEFB109B, HMGB2,
LBP, JCHAIN, CTSG, MPO, H2BC4, HLA-E, RAB1A, WFDC11, RNASE2, DEFB4A, NLRP6, STAB1, LYG1, SERPINE1, WFDC3, PLA2G1B, DEFB119, ADGRB1, DCD, FAU, WFDC13, GALP, GSDMA, HTN1, WFDC2,
TAB2, LTF, LCE3A, IL12A, RNASE1, RNF31, TLR6, LYST, NLRC4, UMOD, TAB3, DEFB130B, LYG2, HTN3, DMBT1, SYK, GNLY, DEFB104A, SFTPD, ZNFX1, DEFB118, H2BC12, B2M, TAC1, LALBA,
RARRES2, TIRAP, DEFA5, BPI, LPO, RNASE13, TSLP, DROSHA, LYZL4, SLPI, RNASE3, LCN2, CSRP1, LYPD8, MAP3K7, SLAMF8, DEFB1, REG3G, RIPK2, CALCA, TLR4, OPTN, SHARPIN, RNF213, FGR,
IRGM, GBP4, MPEG1, PNKD, H2BC21, GSDMD, IL1B, MARCHF2, TFEB, SELENOP, DEFB106A, TLR9, RNASE4, WFDC5, SHC1, GBP6, CPAMD8, PPP1R9B, PRB3, NAIP, OAS3, NAGK, IL6, PI3, PGLYRP3,
DEFB130A, CASP1, RNASE11, ADM, DEFA1, WFDC9, RNASE12, S100A14, FCER1G, LYZ, OAS2, GPR15LG, MICA, S100A9, DEFB127, DEFB103A, TLR2, CXCL13, FCN2, STAB2, S100A8, H2BC12L, ANKRD17, CST11, GSDMC,
EPX, IL18, PGLYRP2, WFDC10A, DEFB114, DEFB110, NANOS2, RNASE8, NFKB1, LCE3B, GBP2, NPY, LCE3C, DEFB132, ADAM17, GBP1, PLA2G6, DEFA6, FCER2, DEFA3, RBCK1, XIAP, TLR3, AKIRIN2, IL12B,
PGLYRP1, NOD1, CFP, DEFA4, NOD2, MINDY4, IKBKG, DEFB136, FPR2, SPRR2A, RNASE7, SLC11A1, ANXA3, ROMO1, RNASE10, CHAMP1, ATL1, RPL39, RNASE9, WFDC12, SLC15A2, ISG15, GBP7, TF, PLA2G2A,
CHGA, LYZL6, RASGRP4, SLC30A1, ANG, HAMP, PRKCD, BPIFA1, OAS1, IL23A, ELANE, SEMG2, SEMG1, PYCARD, CEBPB, PGLYRP4, HLA-A, TREM2, MAVS, TNFRSF14, PPP1R11, IL6R

Set: defense response to bacterium
Reactions triggered in response to the presence of a bacterium that act to protect the cell or organism. (Gene Ontology, GO_0042742)
Link: http://amigo.geneontology.org/amigo/term/GO:0042742
